ZNF536 (zinc finger protein 536)
Homo sapiens, ChEA3 tissue library, all tissues

Content: genes co-expressed with the factor in samples of this tissue

Co-expressed genes (300):
TRIM69, KRT18P34, FAM149A, TBC1D13, CH17-39B16.5, SH3GL3, EDEM1, GOLGA2P7, SNX8, ABHD16B, ZFAND3, AC025263.3, GUSBP8, GUSBP6, GS1-124K5.12, KCNJ18, PPP2R3B, RP11-341D18.5, PRR16, DISP1, CPSF1P1, TLCD2, LRRC37A14P, KRT18P52, SPRED2,
SNAP47, NOS1, UCK2, ZNF81, KMT2D, GUSBP1, RP11-98J23.2, CEP72, GUSBP4, RASL10B, FAM199X, SUMF1, RIMS4, SLC52A1, ELAVL1, PPP1R14C, SCAP, BMP8B, MGAT5, OR13I1P, FAM74A4, PPP1R13B, TTLL12, DNAH14, RP11-687F6.4,
DPF1, RP11-809N15.3, PTPRJ, SDK2, WIZ, GTPBP1, SLC68A1, SIGLEC15, FEZ1, HERC2, LYSMD4, RGPD4, TSPAN17, DPYSL5, BNIP2, YBX1P1, NREP, MAP2, CCSER2, NCAM1, ZNF629, CALM3, SRGAP3, BEND3, SIMC1,
LRRC37BP1, STOX2, COX18, TUBB2B, LRP5L, NRXN3, TUBA1A, ZBTB46, HROB, RP11-1212A22.1, PKIA, CRMP1, MAGED4B, C14orf132, RTN1, EXOC6B, ASIC1, RAB43, PIGCP1, CDK5R1, GSTA4, MLLT11, CHL1, LSAMP, ERC2,
RUFY3, CTNNA2, KIF3A, KIF1B, RPSA2, SYT11, DNM1P47, RUNX1T1, TAGLN3, CASD1, INA, CCDC134, AC125232.1, ELAVL4, STK39, POU3F3, OPRD1, JPT1, NOP56P1, TUBB2A, FUT9, MALSU1, CIDECP1, ETFB, CALHM1,
CSRNP3, BMAL2, DHX9, AC019109.1, POU3F4, FAT3, PFN2, RP11-39E3.5, GNG2, TIAM1, MAPK10, HABP4, MYT1L, DNM1P46, TRIM14, RTN3, ATAT1, TRIM2, ADGRB3, TTC13, PNMA2, JAKMIP2, SLC30A2, CLASP2, DYNC1LI1,
FZD3, KCNC1, ZNF396, CNPY1, FXYD6, CEP170, PCDH19, ACTL6B, RBFOX2, TTC3, SLC35E2A, USP11, DISP2, FEZF2, ST8SIA2, CA5A, CELSR1, SCN3A, GTF2IRD2P1, PDZD2, SEC14L5, SLC4A8, RAD23A, GRIA4, FAM20B,
PAK5, SLCO1A2, NTRK3, VHL, NSG2, MAPT, FNBP1L, EBF3, GNL3LP1, GPALPP1, DCAF7, UBXN2A, PINK1, AMER2, CACNG2, ST8SIA5, DCLK1, C18orf32, BMERB1, KNOP1, STMN1, MAGEH1, REEP1, CAMTA1, APLP1,
ANK2, PBX3, KIDINS220, PAG1, CCDC40, ELAVL2, SOX11, HMGN2, EPHA5, FBXO21, TTLL7, WSB1, ZC2HC1A, SLC4A1APP1, GAP43, GDAP1L1, DRAXIN, SETD1B, TCF4, ICA1L, KLC1, DCX, NLGN3, SYT1, ABI2,
WSCD1, KIF21A, GRIA1, NOS1AP, ANK3, ZDHHC8, IFT81, SLCO3A1, MAST1, POMK, NOVA1, CLVS2, MAPK8, NSG1, SOBP, LRRC19, APBB1, ATCAY, SCHIP1, KCNH8, PNMA1, AC127070.1, SEPTIN3, KIF3C, SOX4,
AGAP1, TRO, FAXC, NYAP2, CDO1, KAT5, PPFIA2, CDH2, ANKS1B, CSPG4P12, RNF157, IMPG2, DIP2C, CCNB1IP1, TMEM178B, ADGRF2P, SLAIN1, PTPRD, RP3-403A15.5, ZNF25, RP11-619A10.1, QPCTL, HSDL1, NRXN1, NEXMIF,
ARPIN, PURG, WDR47, NMNAT2, IGF2BP1, BEND6, PPP2R3A, RP11-226E21.4, SETBP1, ENO2, LRP3, MEGF8, MAP1B, APBA2, TMSB15A, SLC37A3, EFR3B, PAFAH1B3, LRRTM2, NAP1L3, PSD2, EN2, ZNF788P, KIAA0408, TUBAP2
